Relations of Homo sapiens PIGQ in curated interaction databases, through Pathway Commons

PIGQ interacts with AP2B1 (IntAct) [PMID 35044719]; DCST1 (BioGRID) [PMID 33961781]; DPEP1 (IntAct/BioGRID) [PMID 28514442, 33961781]; DPM2 (IntAct) [PMID 10944123]; DPP8 (BioGRID) [PMID 33961781]; ELP2 (BioGRID) [PMID 33961781]; GDPD5 (IntAct/BioGRID) [PMID 28514442, 33961781]; HSPA2 (BioGRID) [PMID 33961781]; HSPA8 (BioGRID) [PMID 33961781]; IL17RB (IntAct/BioGRID) [PMID 28514442, 33961781]; IL17RC (IntAct/BioGRID) [PMID 28514442, 33961781]; JTB (BioGRID) [PMID 33961781]; KCNA2 (BioGRID) [PMID 33961781]; LRP3 (BioGRID) [PMID 33961781]; MAP2K3 (BioGRID) [PMID 36736316]; MARCHF4 (BioGRID) [PMID 33961781]; NPC1 (BioGRID) [PMID 33144569]; OR10H2 (BioGRID) [PMID 33961781]; PCDHAC2 (IntAct/BioGRID) [PMID 28514442, 33961781]; PIGA (IntAct/BioGRID/HPRD) [PMID 9463366, 10944123, 16162815]; PIGC (IntAct/BioGRID/HPRD) [PMID 9463366, 16162815]; PIGH (IntAct/BioGRID/HPRD) [PMID 9463366, 16162815, 33961781]; PIGP (IntAct/BioGRID/HPRD) [PMID 10944123, 16162815]; PMEL (IntAct/BioGRID) [PMID 28514442, 33961781]; RNF181 (BioGRID) [PMID 33961781].
PIGQ interacts with RXFP1 (BioGRID) [PMID 33961781]; SLC30A2 (BioGRID) [PMID 33961781]; SMAD1 (BIND/IntAct/BioGRID/HPRD) [PMID 15231748]; TCTN2 (IntAct/BioGRID) [PMID 28514442, 33961781]; TMCO3 (IntAct/BioGRID) [PMID 28514442, 33961781]; TMEM169 (BioGRID) [PMID 33961781]; TNFSF13B (IntAct/BioGRID) [PMID 26186194, 28514442, 33961781]; TRIM25 (BioGRID) [PMID 29117863]; TSG101 (IntAct) [PMID 19549727]; TTYH1 (BioGRID) [PMID 33961781]; ZDHHC12 (BioGRID) [PMID 33961781].
PIGQ is in a complex with DPM2 (IntAct) [PMID 10944123, 14681455, 16162815, 32156170]; PIGA (IntAct/CORUM) [PMID 9463366, 10944123, 14681455, 16162815, 32156170]; PIGC (IntAct/CORUM) [PMID 9463366, 10944123, 14681455, 16162815, 32156170]; PIGH (IntAct/CORUM) [PMID 9463366, 10944123, 14681455, 16162815, 32156170]; PIGP (IntAct) [PMID 10944123, 14681455, 16162815, 32156170]; PIGY (IntAct) [PMID 10944123, 14681455, 16162815, 32156170].